Compound: nitrendipine
Species: Homo sapiens
Database: DSigDB
Evidence: PubChem bioassay activity

Targets (6):
- AR (androgen receptor): Ratio Potency (uM) 26.8325 uM
- GPR55 (G protein-coupled receptor 55): IC50 1.46521 uM
- NR1H4 (nuclear receptor subfamily 1 group H member 4)
- NR3C1 (nuclear receptor subfamily 3 group C member 1)
- PRKN (parkin RBR E3 ubiquitin protein ligase): Potency 1.4581 uM
- TDP1 (tyrosyl-DNA phosphodiesterase 1): Potency 11.8856 uM; Potency 14.9631 uM; Potency 19.2339 uM; Potency 24.2141 uM
